Organism: Homo sapiens
Source: Enrichr library Rummagene signatures
Set type: gene sets mined from supplementary tables of open-access papers
Resource: https://rummagene.com/

Labelled up (32):
ZNF236, FBN2, PAPOLA, CDYL2, MTX2, DGKI, XPO1, SAFB2, PANK2, GMIP, NOX4, TBC1D1, COBLL1, CEP70, RBM27, RANBP17, RAB5IF, MYL6, BMPER, FNDC3B, SLC8A1, COL5A1, SORT1, CCDC7, WSB1,
ERBB2, THBS1, USP33, CTTN, OIT3, BBS9, NBAS

Set: PMC8494929-41598 2021 98470 MOESM2 ESM.xlsx-up Induced Vs Control-Unnamed 8
Study: PMC8494929
